Organism: Mus musculus
Source: MSigDB 2026.2.Mm, Reactome pathways

Members (68):
Adrm1, B2m, Cd207, Cd36, Cyba, Cybb, Fcgr1, H2-M1, H2-M10.1, H2-M10.2, H2-M10.3, H2-M10.4, H2-M10.5, H2-M10.6, H2-M11, H2-M2, H2-M3, H2-M5, H2-M9, H2-Q10, H2-Q7, H2-T22, Itgav, Lnpep, Mrc1,
Mrc2, Ncf1, Ncf2, Ncf4, Pdia3, Psma1, Psma2, Psma3, Psma4, Psma5, Psma6, Psma7, Psmb1, Psmb10, Psmb2, Psmb3, Psmb4, Psmb5, Psmb6, Psmb7, Psmb8, Psmc1, Psmc2, Psmc3, Psmc4,
Psmc5, Psmc6, Psmd1, Psmd11, Psmd12, Psmd13, Psmd14, Psmd2, Psmd3, Psmd6, Psmd7, Psmd8, Psme1, Psme2, Psme2b, Snap23, Vamp3, Vamp8

Set: REACTOME_ANTIGEN_PROCESSING_CROSS_PRESENTATION
Antigen processing-Cross presentation
Exact source: R-MMU-1236975
